Human alphaherpesvirus 1 envelope glycoprotein L (gene: UL1)
Homo sapiens, Enrichr library Virus-Host PPI P-HIPSTer 2020

Set type: human proteins that interact, or are predicted to interact, with a virus or viral protein
Resource: http://phipster.org/

Genes (10):
- ATM (ATM serine/threonine kinase)
- CDK2 (cyclin dependent kinase 2)
- CSNK2A1 (casein kinase 2 alpha 1)
- FN1 (fibronectin 1)
- GRB2 (growth factor receptor bound protein 2)
- GSK3B (glycogen synthase kinase 3 beta)
- MSN (moesin)
- SRC (SRC proto-oncogene, non-receptor tyrosine kinase)
- STAT1 (signal transducer and activator of transcription 1)
- STAT3 (signal transducer and activator of transcription 3)
